# positive regulation of myeloid cell differentiation

Organism: Xenopus laevis
Source: Gene Ontology annotations
Aspect: biological process
Evidence codes: IEA electronic annotation

Any process that activates or increases the frequency, rate or extent of myeloid cell differentiation.

Genes annotated directly (2):
- csf3.L (colony stimulating factor 3 L homeolog): acts upstream of or within, IEA
- csf3.S (colony stimulating factor 3 S homeolog): acts upstream of or within, IEA

Further genes annotated to more specific terms (5):
ets1.S, mturn.S, pithd1.L, tesc.L, tgfb1.L

Identifier: GO:0045639
Synonyms: up regulation of myeloid cell differentiation; up-regulation of myeloid cell differentiation; upregulation of myeloid cell differentiation
Parent terms: is a positive regulation of cell differentiation; is a regulation of myeloid cell differentiation
Regulates: positively regulates myeloid cell differentiation
Child terms with annotated genes: positive regulation of myeloid leukocyte differentiation (2); positive regulation of erythrocyte differentiation (1); positive regulation of megakaryocyte differentiation (2)
